Organism: Homo sapiens
Source: miEAA, miRPathDB Reactome mature

microRNAs (16):
hsa-miR-130a-3p, hsa-miR-130b-3p, hsa-miR-186-5p, hsa-miR-301a-3p, hsa-miR-301b-3p, hsa-miR-324-5p, hsa-miR-331-3p, hsa-miR-3666, hsa-miR-4295, hsa-miR-454-3p, hsa-miR-488-3p, hsa-miR-615-3p, hsa-miR-651-3p, hsa-miR-653-5p, hsa-miR-668-5p, hsa-miR-92a-3p

microRNA set: p53-Independent DNA Damage Response
